decreased size of the intercanthal region
Xenopus laevis, Xenbase phenotype annotations

An abnormal reduction in the size of the intercanthal region.

Identifier: XPO:0131600
Synonyms: abnormally small intercanthal region

Genes whose perturbation gives this phenotype (7):
- aldh1a2.L (aldehyde dehydrogenase 1 family member A2 L homeolog): morpholino injection PMID:32918369
- aldh1a2.S (aldehyde dehydrogenase 1 family member A2 S homeolog): morpholino injection PMID:32918369
- chd1.L (chromodomain helicase DNA binding protein 1 L homeolog): morpholino injection PMID:32918369; CRISPR PMID:32918369
- chd1.S (chromodomain helicase DNA binding protein 1 S homeolog): morpholino injection PMID:32918369; CRISPR PMID:32918369
- dhfr.L (dihydrofolate reductase L homeolog): morpholino injection PMID:26144049
- shh.L (sonic hedgehog L homeolog): morpholino injection PMID:21276789
- shh.S (sonic hedgehog S homeolog): morpholino injection PMID:21276789
